GO term: negative regulation of TORC1 signaling
Species: Nakaseomyces glabratus CBS 138
Database: Gene Ontology annotations
Description: Any process that stops, prevents or reduces the frequency, rate or extent of TORC1 signaling.
Identifier: GO:1904262
Synonyms: down regulation of TORC1 signal transduction; down regulation of TORC1 signaling; down-regulation of TORC1 signal transduction; down-regulation of TORC1 signaling; downregulation of TORC1 signal transduction; downregulation of TORC1 signaling
Parent terms: is a negative regulation of TOR signaling; is a regulation of TORC1 signaling
Regulates: negatively regulates TORC1 signaling
Aspect: biological process
Evidence codes: IEA electronic annotation

Genes annotated directly: acts upstream of or within, IEA (6):
- SNF1 (AMP-activated serine/threonine-protein kinase catalytic subunit SNF1)
- GCN3 (translation initiation factor eIF2B subunit alpha)
- CAGL0B02013g
- CAGL0K04411g
- GCN2 (serine/threonine-protein kinase GCN2)
- CAGL0H03245g
